GO0007143 female meiosis
Mus musculus, miEAA, miRWalk GO mature

microRNAs (7):
mmu-let-7b-5p, mmu-miR-362-5p, mmu-miR-124-3p, mmu-miR-9-5p, mmu-miR-181a-5p, mmu-miR-324-3p, mmu-miR-149-5p
